GO term: 8-oxo-dGDP phosphatase activity
Species: Gallus gallus
Database: Gene Ontology annotations
Description: Catalysis of the reaction 8-oxo-dGDP + H2O = 8-oxo-dGMP + phosphate.
Identifier: GO:0044715
Parent terms: is a nucleoside diphosphate phosphatase activity
Aspect: molecular function
Evidence codes: IBA biological aspect of ancestor; IEA electronic annotation

Genes annotated directly (2):
- NUDT15 (nudix hydrolase 15): enables, IBA
- NUDT5 (nudix hydrolase 5): enables, IEA
